IL15RA
Homo sapiens, miEAA, NPInter mature

microRNAs (29):
hsa-miR-760, hsa-miR-665, hsa-miR-215-5p, hsa-miR-127-5p, hsa-miR-449b-3p, hsa-miR-34a-3p, hsa-miR-378i, hsa-miR-6088, hsa-miR-143-3p, hsa-miR-378f, hsa-miR-378h, hsa-miR-449a, hsa-miR-551a, hsa-miR-138-2-3p, hsa-miR-192-3p, hsa-miR-22-3p, hsa-miR-378b, hsa-miR-874-3p, hsa-miR-378c, hsa-miR-378a-5p, hsa-miR-328-3p, hsa-miR-485-3p, hsa-miR-378d, hsa-miR-378e, hsa-miR-296-3p,
hsa-miR-422a, hsa-miR-551b-5p, hsa-miR-423-5p, hsa-miR-34c-5p
